# Hypergammaglobulinemia

Organism: Homo sapiens
Source: DisGeNET, all sources
Class: Disease or Syndrome

Score 0.3 or more (1):
B2M

Score below 0.1, mostly text-mined (35):
- IL4 (interleukin 4)
- CRP (C-reactive protein)
- IFNG (interferon gamma)
- IL6 (interleukin 6)
- IL17A (interleukin 17A)
- MST1 (macrophage stimulating 1)
- TRIM21 (tripartite motif containing 21)
- SSB (small RNA binding exonuclease protection factor La)
- ALB (albumin)
- FAS (Fas cell surface death receptor)
- BCL2 (BCL2 apoptosis regulator)
- CALR (calreticulin)
- CD40LG (CD40 ligand)
- ACE (angiotensin I converting enzyme)
- EPO (erythropoietin)
- FCER2 (Fc epsilon receptor II)
- GPT (glutamic--pyruvic transaminase)
- IFNA1 (interferon alpha 1)
- IFNA13 (interferon alpha 13)
- IFNGR1 (interferon gamma receptor 1)
- IGHG3 (immunoglobulin heavy constant gamma 3 (G3m marker))
- IL10 (interleukin 10)
- MYD88 (MYD88 innate immune signal transduction adaptor)
- STAT3 (signal transducer and activator of transcription 3)
- STAT5A (signal transducer and activator of transcription 5A)
- STAT5B (signal transducer and activator of transcription 5B)
- TGFB1 (transforming growth factor beta 1)
- TNF (tumor necrosis factor)
- BTG3 (BTG anti-proliferation factor 3)
- SLC17A5 (solute carrier family 17 member 5)
- IL22 (interleukin 22)
- TLR9 (toll like receptor 9)
- TTC7A (tetratricopeptide repeat domain 7A)
- ZC3H12A (zinc finger CCCH-type containing 12A)
- IL33 (interleukin 33)

UMLS: C0020455
